Organism: Homo sapiens
Source: MSigDB 2026.2.Hs, KEGG legacy pathways

Members (25):
DPM2, GPAA1, GPLD1, PGAP1, PIGA, PIGB, PIGC, PIGF, PIGG, PIGH, PIGK, PIGL, PIGM, PIGN, PIGO, PIGP, PIGQ, PIGS, PIGT, PIGU, PIGV, PIGW, PIGX, PIGY, PIGZ

Set: KEGG_GLYCOSYLPHOSPHATIDYLINOSITOL_GPI_ANCHOR_BIOSYNTHESIS
Glycosylphosphatidylinositol(GPI)-anchor biosynthesis. Cell surface proteins can be attached to the cell membrane via the glycolipid structure called glycosylphosphatidylinositol (GPI) anchor. Hundreds of GPI-anchored proteins have been identified in many eukaryotes ranging from protozoa and fungi to mammals. All protein-linked GPI anchors share a common core structure, characterized by the substructure Man (a14) GlcN (a1-6) myo-inositol-1P-lipid. Biosynthesis of GPI anchors proceeds in three stages: (i) preassembly of a GPI precursor in the ER membrane, (ii) attachment of the GPI to the C-terminus of a newly synthesized protein in the lumen of the ER, and (iii) lipid remodeling and/or carbohydrate side-chain modifications in the ER and the Golgi. Defects of GPI anchor biosynthesis gene result in a genetic disorder, paroxysmal nocturnal hemoglobinuria.
Exact source: hsa00563
